Gene set: abnormal skin tensile strength
Species: Mus musculus (genes given as human orthologs)
Database: Harmonizome dataset MPO Gene-Phenotype Associations
Description: change from the normal maximum tension the skin can withstand without tearing (Mammalian Phenotype Ontology, MP_0005275)
Link: http://www.informatics.jax.org/searches/Phat.cgi?id=MP:0005275
Set type: phenotype
Association: gene-phenotype associations from phenotyping studies of knockout mice
Measurement: association by various assays depending on phenotype

Genes (23):
CHST14 DSE SCD OGN FBN1 THBS2 LAMC2 TNXB LUM COL5A2 DSG4 JUP SPINK5 MIA3 COL14A1 LORICRIN COL5A1 OED ATP7A KRT10 LOX DCN DPT
